g2-phase
Homo sapiens, Harmonizome dataset Phosphosite Textmining Biological Term Annotations

The cell cycle 'gap' phase which is the interval between the completion of DNA synthesis and the beginning of DNA segregation (usually by mitosis or meiosis). (Gene Ontology, GO_0051319)

Set type: biological term
Association: protein-biological term associations by occurrence of biological term in abstracts of publications describing phosphosite on protein
Measurement: association by text-mining

Genes (113):
- EIF2S1 (eukaryotic translation initiation factor 2 subunit alpha)
- H3-3B (H3.3 histone B)
- CCND1 (cyclin D1)
- MBD3 (methyl-CpG binding domain protein 3)
- BCL2 (BCL2 apoptosis regulator)
- RUNX2 (RUNX family transcription factor 2)
- ATF2 (activating transcription factor 2)
- UBE2A (ubiquitin conjugating enzyme E2 A)
- EIF2AK2 (eukaryotic translation initiation factor 2 alpha kinase 2)
- TP73 (tumor protein p73)
- AURKA (aurora kinase A)
- CENPA (centromere protein A)
- IREB2 (iron responsive element binding protein 2)
- IL4R (interleukin 4 receptor)
- ATM (ATM serine/threonine kinase)
- BCL2L1 (BCL2 like 1)
- EEF2 (eukaryotic translation elongation factor 2)
- CUX1 (cut like homeobox 1)
- EEF2K (eukaryotic elongation factor 2 kinase)
- PKN1 (protein kinase N1)
- TOP2A (DNA topoisomerase II alpha)
- MSN (moesin)
- CDC27 (cell division cycle 27)
- NEK11 (NIMA related kinase 11)
- PKMYT1 (protein kinase, membrane associated tyrosine/threonine 1)
- MYC (MYC proto-oncogene, bHLH transcription factor)
- CDK2 (cyclin dependent kinase 2)
- CHUK (component of inhibitor of nuclear factor kappa B kinase complex)
- CFL1 (cofilin 1)
- RASSF1 (Ras association domain family member 1)
- TP53 (tumor protein p53)
- BRIP1 (BRCA1 interacting DNA helicase 1)
- TTK (TTK protein kinase)
- ZC3HC1 (zinc finger C3HC-type containing 1)
- KAT5 (lysine acetyltransferase 5)
- MYOD1 (myogenic differentiation 1)
- WEE1 (WEE1 G2 checkpoint kinase)
- FOXO1 (forkhead box O1)
- STAT3 (signal transducer and activator of transcription 3)
- CDT1 (chromatin licensing and DNA replication factor 1)
- RPS3 (ribosomal protein S3)
- APP (amyloid beta precursor protein)
- MAPK14 (mitogen-activated protein kinase 14)
- JUN (Jun proto-oncogene, AP-1 transcription factor subunit)
- GJA1 (gap junction protein alpha 1)
- IKBKG (inhibitor of nuclear factor kappa B kinase regulatory subunit gamma)
- RUNX1 (RUNX family transcription factor 1)
- MCM4 (minichromosome maintenance complex component 4)
- RB1 (RB transcriptional corepressor 1)
- PLK1 (polo like kinase 1)
- RPS6KB1 (ribosomal protein S6 kinase B1)
- RELA (RELA proto-oncogene, NF-kB subunit)
- RRM2 (ribonucleotide reductase regulatory subunit M2)
- FADD (Fas associated via death domain)
- MAPK9 (mitogen-activated protein kinase 9)
- MAP2K6 (mitogen-activated protein kinase kinase 6)
- BAD (BCL2 associated agonist of cell death)
- CDC25A (cell division cycle 25A)
- TP53BP1 (tumor protein p53 binding protein 1)
- RAD17 (RAD17 checkpoint clamp loader component)
- KMT2E (lysine methyltransferase 2E (inactive))
- AKT1 (AKT serine/threonine kinase 1)
- MAPK3 (mitogen-activated protein kinase 3)
- GSK3B (glycogen synthase kinase 3 beta)
- MAPK1 (mitogen-activated protein kinase 1)
- YY1 (YY1 transcription factor)
- ATR (ATR checkpoint kinase)
- BORA (BORA aurora kinase A activator)
- POLL (DNA polymerase lambda)
- ELAVL1 (ELAV like RNA binding protein 1)
- SLBP (stem-loop histone mRNA binding protein)
- BRCA1 (BRCA1 DNA repair associated)
- AATF (apoptosis antagonizing transcription factor)
- HSPB1 (heat shock protein family B (small) member 1)
- MAPKAPK2 (MAPK activated protein kinase 2)
- TRIM28 (tripartite motif containing 28)
- MAP2K4 (mitogen-activated protein kinase kinase 4)
- GSK3A (glycogen synthase kinase 3 alpha)
- STMN1 (stathmin 1)
- PRKDC (protein kinase, DNA-activated, catalytic subunit)
- CHEK2 (checkpoint kinase 2)
- NDC80 (NDC80 kinetochore complex component)
- RBBP8 (RB binding protein 8, endonuclease)
- TK1 (thymidine kinase 1)
- NUSAP1 (nucleolar and spindle associated protein 1)
- SMC1A (structural maintenance of chromosomes 1A)
- CDK1 (cyclin dependent kinase 1)
- PIK3C2A (phosphatidylinositol-4-phosphate 3-kinase catalytic subunit type 2 alpha)
- CDCA8 (cell division cycle associated 8)
- CDC25B (cell division cycle 25B)
- GFAP (glial fibrillary acidic protein)
- NR3C1 (nuclear receptor subfamily 3 group C member 1)
- MCL1 (MCL1 apoptosis regulator, BCL2 family member)
- H2AX (H2A.X variant histone)
- MTOR (mechanistic target of rapamycin kinase)
- MAPK8 (mitogen-activated protein kinase 8)
- ABL1 (ABL proto-oncogene 1, non-receptor tyrosine kinase)
- FANCD2 (FA complementation group D2)
- PTEN (phosphatase and tensin homolog)
- RAD9A (RAD9 checkpoint clamp component A)
- NPM1 (nucleophosmin 1)
- H3-3A (H3.3 histone A)
- ECT2 (epithelial cell transforming 2)
- CHEK1 (checkpoint kinase 1)
- CDC25C (cell division cycle 25C)
- RPS6 (ribosomal protein S6)
- TSC1 (TSC complex subunit 1)
- FEN1 (flap structure-specific endonuclease 1)
- EZR (ezrin)
- H3C1 (H3 clustered histone 1)
- DUSP12 (dual specificity phosphatase 12)
- GTSE1 (G2 and S-phase expressed 1)
- NPAT (nuclear protein, coactivator of histone transcription)
